FAM207A
Homo sapiens, miEAA, NPInter mature

microRNAs (3):
hsa-miR-330-3p, hsa-miR-22-3p, hsa-miR-326
